GO0035313 wound healing spreading of epidermal cells
Mus musculus, miEAA, miRWalk GO mature

microRNAs (4):
- mmu-miR-125b-5p
- mmu-miR-17-5p
- mmu-miR-24-3p
- mmu-miR-340-5p
